L-serine metabolic process
Sus scrofa, Gene Ontology annotations

The chemical reactions and pathways involving L-serine, the L-enantiomer of serine, i.e. (2S)-2-amino-3-hydroxypropanoic acid.

Identifier: GO:0006563
Synonyms: L-serine metabolism
Parent terms: is a proteinogenic amino acid metabolic process
Child terms with annotated genes: L-serine biosynthetic process (3); L-serine catabolic process (3)
Aspect: biological process
Evidence codes: IEA electronic annotation

Genes annotated directly: involved in, IEA (4):
- CBS (cystathionine beta-synthase)
- PSPH (phosphoserine phosphatase)
- SGSM2 (small G protein signaling modulator 2)
- SHMT2 (serine hydroxymethyltransferase 2)

Further genes annotated to more specific terms (4):
AGXT, SDSL, PHGDH, PSAT1
